Mesomys hispidus: curated Gene Ontology annotations
Source: UniProt-GOA
Evidence codes: ISS sequence or structural similarity

mitochondrial inner membrane (cellular component, GO:0005743)
- MT-CYB (Cytochrome b): located in, ISS
